Gene list: NTRK -> FOXO/MYCN Signaling
Species: Homo sapiens
Database: Enrichr library Elsevier Pathway Collection
Set type: genes taking part in a curated pathway
Resource: http://www.transgene.ru/disease-pathways/

Genes (17):
AKT1, BDNF, FOXO1, FOXO3, GAB1, GSK3B, IRS1, IRS2, MYCN, NGF, NTF3, NTF4, NTRK1, NTRK2, NTRK3, PDPK1, SRC
